GO term: negative regulation of protein targeting to membrane
Species: Canis lupus familiaris
Database: Gene Ontology annotations
Description: Any process that decreases the frequency, rate or extent of the process of directing proteins towards a membrane, usually using signals contained within the protein.
Identifier: GO:0090315
Parent terms: is a negative regulation of cellular process; is a regulation of protein targeting to membrane; is a negative regulation of establishment of protein localization
Regulates: negatively regulates protein targeting to membrane
Aspect: biological process
Evidence codes: IEA electronic annotation; ISS sequence or structural similarity

Genes annotated directly (4):
- GDI1 (GDP dissociation inhibitor 1): involved in, ISS
- INPP5K (inositol polyphosphate-5-phosphatase K): involved in, IEA
- DMTN (dematin actin binding protein): involved in, IEA
- ITGB1BP1 (integrin subunit beta 1 binding protein 1): involved in, IEA
